Relations of Homo sapiens IVNS1ABP in curated interaction databases, through Pathway Commons

IVNS1ABP interacts with ABI1 (IntAct/BioGRID) [PMID 31980649]; ACTB (BioGRID) [PMID 23825951]; AHR (BioGRID) [PMID 16582008]; ANK3 (IntAct/BioGRID) [PMID 27173435]; ATP6V1C1 (BioGRID) [PMID 22863883]; BAP1 (BioGRID) [PMID 35446349]; C1QBP (IntAct) [PMID 26184334]; CAV1 (IntAct/BioGRID) [PMID 31980649]; CAV2 (IntAct/BioGRID) [PMID 31980649]; CCT3 (IntAct/BioGRID) [PMID 30021884]; CDC42 (IntAct/BioGRID) [PMID 31980649]; CDK11A (IntAct/BioGRID) [PMID 27173435]; CENPU (IntAct/BioGRID) [PMID 26496610]; CHD3 (IntAct/BioGRID) [PMID 16169070]; CIC (BioGRID) [PMID 29844126]; CRBN (BioGRID) [PMID 26990986]; CRK (IntAct/BioGRID) [PMID 31980649]; CYLD (BioGRID) [PMID 27591049]; DAPK1 (BioGRID) [PMID 25619834]; DDX17 (BioGRID) [PMID 23825951]; DDX21 (BioGRID) [PMID 23825951]; DDX6 (IntAct) [PMID 26184334]; DHX30 (BioGRID) [PMID 23825951]; DHX36 (BioGRID) [PMID 23825951]; DHX9 (IntAct/BioGRID) [PMID 23825951, 26184334].
IVNS1ABP interacts with DOK2 (IntAct/BioGRID) [PMID 31980649]; EDC3 (IntAct) [PMID 26184334]; ELAVL1 (BioGRID) [PMID 23825951]; ELK4 (IntAct/BioGRID) [PMID 31980649]; EMC4 (BioGRID) [PMID 27342126]; ENO1 (IntAct/BioGRID) [PMID 17996313, 23414517, 23825951]; EPS15L1 (IntAct/BioGRID) [PMID 27173435]; EXOSC4 (IntAct/BioGRID) [PMID 26496610]; FBXO6 (BioGRID) [PMID 22268729]; FXR2 (IntAct) [PMID 26184334]; FYN (IntAct/BioGRID) [PMID 31980649]; G3BP2 (BioGRID) [PMID 23825951]; GANAB (BioGRID) [PMID 35831314]; GAPVD1 (IntAct/BioGRID) [PMID 27173435]; GBF1 (BioGRID) [PMID 23825951]; GSK3B (IntAct) [PMID 21118991]; GTF3C4 (IntAct/BioGRID) [PMID 27173435]; HAPSTR1 (BioGRID) [PMID 35776542]; HCK (IntAct/BioGRID) [PMID 31980649]; HNF4A (BIND) [PMID 14988562]; HNRNPA1 (BioGRID) [PMID 23825951]; HNRNPAB (BioGRID) [PMID 23825951]; HNRNPC (BioGRID) [PMID 23825951]; HNRNPD (BioGRID) [PMID 23825951]; HNRNPF (BioGRID) [PMID 23825951].
IVNS1ABP interacts with HNRNPK (BioGRID) [PMID 23825951]; HNRNPL (BioGRID) [PMID 23825951]; HNRNPM (BioGRID) [PMID 23825951]; HNRNPR (BioGRID) [PMID 23825951]; HNRNPU (BioGRID) [PMID 23825951]; HNRNPUL1 (BioGRID) [PMID 23825951]; HSF1 (IntAct/BioGRID) [PMID 27173435]; HSP90AB1 (BioGRID) [PMID 23825951]; HSPA5 (BioGRID) [PMID 36042349]; HSPA8 (BioGRID) [PMID 23825951]; HULC (BioGRID) [PMID 32572027]; IFI16 (BioGRID) [PMID 31665637]; IGF2BP1 (BioGRID) [PMID 23825951]; ILF2 (BioGRID) [PMID 23825951]; ILF3 (BioGRID) [PMID 23825951]; KLHL20 (BioGRID) [PMID 25619834]; LARP1 (BioGRID) [PMID 23825951]; LRPPRC (BioGRID) [PMID 23825951]; LSM12 (IntAct) [PMID 26184334]; LSM14A (IntAct) [PMID 26184334]; LSM14B (IntAct) [PMID 26184334]; LSM2 (IntAct) [PMID 26184334]; LTN1 (BioGRID) [PMID 29540532]; LUC7L2 (BioGRID) [PMID 22863883]; MAPK7 (IntAct/BioGRID) [PMID 31980649].
IVNS1ABP interacts with MAPT (IntAct) [PMID 35063084]; MAX (BIND) [PMID 12808131]; MCM2 (IntAct/BioGRID) [PMID 27173435]; MCM4 (IntAct/BioGRID) [PMID 27173435]; MCM6 (IntAct/BioGRID) [PMID 27173435]; MSH6 (BioGRID) [PMID 35831314]; MYC (BIND) [PMID 12808131]; MYH9 (BioGRID) [PMID 23825951]; NCAPD2 (BioGRID) [PMID 35831314]; NCBP1 (BioGRID) [PMID 23825951]; NCK1 (IntAct/BioGRID) [PMID 31980649]; NFX1 (BioGRID) [PMID 31059266]; NIPSNAP1 (IntAct/BioGRID) [PMID 26496610]; NOCT (IntAct/BioGRID) [PMID 28514442, 33961781]; OVOL2 (BioGRID) [PMID 35896951]; PABPC4 (BioGRID) [PMID 23825951]; PAGE4 (BioGRID) [PMID 32698014]; PAK1 (IntAct/BioGRID) [PMID 31980649]; PAN2 (BioGRID) [PMID 23398456]; PARP1 (BioGRID) [PMID 23825951, 35271311]; PATL1 (IntAct) [PMID 26184334]; PDCD10 (BioGRID) [PMID 35831314]; PEBP1 (IntAct/BioGRID) [PMID 31980649]; PFN2 (IntAct/BioGRID) [PMID 16169070]; PLK1 (IntAct/BioGRID) [PMID 27173435].
IVNS1ABP interacts with POLR1H (BioGRID) [PMID 21988832]; POLR2A (BioGRID) [PMID 23825951]; PRKCA (IntAct/BioGRID) [PMID 31980649]; PRKCG (IntAct/BioGRID) [PMID 31980649]; PRKD1 (IntAct/BioGRID) [PMID 31980649]; PRMT1 (BioGRID) [PMID 34728620]; PRPS1 (BioGRID) [PMID 33961781]; PRPSAP1 (IntAct/BioGRID) [PMID 26186194, 28514442, 33961781]; PRPSAP2 (IntAct/BioGRID) [PMID 28514442, 33961781]; PXN (IntAct/BioGRID) [PMID 31980649]; RASA1 (IntAct/BioGRID) [PMID 31980649]; RBMX (BioGRID) [PMID 23825951]; RC3H2 (BioGRID) [PMID 30209976]; RIN1 (IntAct/BioGRID) [PMID 31980649]; RIN3 (IntAct/BioGRID) [PMID 32552912]; RNF123 (BioGRID) [PMID 29676528]; RNF31 (BioGRID) [PMID 27545878]; RPIA (BioGRID) [PMID 33961781]; RPL29 (IntAct) [PMID 26184334]; RPL6 (BioGRID) [PMID 21988832]; RPLP0 (IntAct) [PMID 26184334]; RPS18 (IntAct) [PMID 26184334]; RPS3 (IntAct) [PMID 26184334]; SBNO1 (IntAct/BioGRID) [PMID 27173435]; SH3BGRL (IntAct/BioGRID) [PMID 31980649].
IVNS1ABP interacts with SH3KBP1 (IntAct/BioGRID) [PMID 31980649]; SHMT2 (BioGRID) [PMID 22863883]; SMC1A (IntAct/BioGRID) [PMID 27173435]; SMC3 (IntAct/BioGRID) [PMID 27173435]; SMURF1 (BioGRID) [PMID 23184937]; SNAI1 (BioGRID) [PMID 29331416]; SNRPD3 (IntAct) [PMID 26184334]; SNX27 (BioGRID) [PMID 34315543]; SPAG9 (IntAct/BioGRID) [PMID 27173435]; STAT3 (BioGRID) [PMID 22863883]; STAU1 (BioGRID) [PMID 23825951, 30948266]; TAF1 (BIND) [PMID 12808131]; THRAP3 (BioGRID) [PMID 23825951]; TOLLIP (BioGRID) [PMID 33545068]; TRA2B (IntAct) [PMID 16169070]; TRIM14 (BioGRID) [PMID 29053956]; TRIM67 (BioGRID) [PMID 36215168]; UBE2M (BioGRID) [PMID 28581483]; UBE2O (BioGRID) [PMID 36273042]; UFL1 (BioGRID) [PMID 32807901]; UPF1 (BioGRID) [PMID 23825951]; USE1 (IntAct) [PMID 19369418]; USP11 (IntAct/BioGRID) [PMID 19615732]; USP15 (IntAct/BioGRID) [PMID 27173435]; USP49 (BioGRID) [PMID 35367823].
IVNS1ABP interacts with VAV1 (IntAct/BioGRID) [PMID 31980649]; VHL (BioGRID) [PMID 21942715]; VIM (IntAct/BioGRID) [PMID 16169070]; VIRMA (BioGRID) [PMID 29507755]; VPS35 (BioGRID) [PMID 22863883]; VTA1 (BioGRID) [PMID 35831314]; YBX1 (IntAct/BioGRID) [PMID 23825951, 26184334]; YWHAB (IntAct/BioGRID) [PMID 36931259]; YWHAE (IntAct/BioGRID) [PMID 23472066, 36931259]; YWHAH (IntAct/BioGRID) [PMID 36931259]; YWHAQ (IntAct/BioGRID) [PMID 36931259]; YWHAZ (IntAct/BioGRID) [PMID 36931259]; ZC3HAV1 (BioGRID) [PMID 23825951]; ZFP36L2 (BioGRID) [PMID 29449217]; ZRANB1 (BioGRID) [PMID 35944360].